# 235 min post first-cleavage Ce

Organism: Caenorhabditis elegans
Source: WormBase development annotations

The time period encompassing the 235th minute post first cleavage at 20 Centigrade with respect to Sulston's lineage tree.

Genes expressed at this stage: WBPaper00040986 (104):
alr-1, attf-2, attf-4, B0310.2, C25D7.10, C50F7.5, cdc-5L, ceh-16, ceh-21, ceh-32, ceh-36, ceh-41, ceh-43, ceh-6, cep-1, cnd-1, cwn-1, dhhc-10, die-1, dmd-4, dpl-1, dpy-31, dsl-1, eef-1A.1, egl-27,
egl-5, elt-1, elt-2, elt-6, eor-1, F16B12.6, F21D5.9, fkh-4, gadr-1, ges-1, glp-1, his-72, hlh-1, hlh-16, hlh-26, hlh-3, hmg-1.2, hnd-1, isw-1, lgmn-1, lin-1, lin-11, lin-13, lin-26, lin-32,
lin-39, lir-2, lsy-27, mab-5, madf-10, mel-28, mep-1, mir-57, mml-1, mnm-2, moe-3, myrf-2, nfyb-1, nhr-171, nhr-2, nhr-23, nhr-25, nhr-49, nhr-57, nhr-67, nhr-68, nhr-69, nhr-79, nob-1, pal-1,
pbrm-1, pgp-2, pgp-3, pha-4, pros-1, R144.3, rad-54.L2, rbm-26, ref-1, ref-2, saeg-2, sdz-28, sdz-38, sma-9, sup-37, swsn-7, T22C8.3, tbx-11, tbx-35, tbx-37, tbx-38, tbx-8, tbx-9, tlp-1, tps-2,
unc-130, vab-7, zip-8, zip-9

Identifier: WBls:0000346
Parent terms: is a occurrent; is a C. elegans life stage occurring during gastrulation; part of gastrulating embryo Ce
